Organism: Homo sapiens
Source: KEA3, STRING library
Content: functional partners from STRING

Associated proteins (707):
A1BG-AS1, AAK1, ABITRAM, ADAM22, ADAMTS17, ADCK2, ADNP2, AFF4, AHCTF1, AHNAK, AJUBA, AK3, AK4, AKAP11, AKAP9, AMOT, AMOTL1, AMOTL2, ANKH, ANO1, ANO3, APIP, APPBP2, AQP2, AQP5,
ARCN1, ARF5, ARGLU1, ARHGAP20, ARHGAP32, ARHGEF3, ARID1A, ARID1B, ARMCX2, ASCC1, ASH1L, ASPHD1, ASPM, ASXL3, ATAD2B, ATF7IP2, ATM, ATP2B1, ATP2B2, ATP2B3, ATP2B4, ATP6V1A, ATP6V1B1, ATP6V1B2, ATPSCKMT,
ATRX, AURKB, B4GALT7, B9D2, BAG3, BAG4, BAK1, BAZ1B, BCAS2, BCAS3, BCL10, BCL2L11, BCL2L12, BDNF, BDP1, BET1L, BICDL1, BIRC5, BIRC6, BMP2K, BPTF, BRINP1, BRWD1, BRWD3, BUB1,
BUB1B, BUB1B-PAK6, BUB3, CASP3, CASP9, CCDC70, CCDC71L, CCNB1, CCNB2, CCNY, CCT5, CD28, CD4, CD8A, CDC20, CDC25C, CDC42, CDC7, CDCA5, CDCA8, CDH8, CDIPT, CDK1, CDK12, CDK13,
CDKN1A, CELF2, CEND1, CENPA, CENPC, CENPE, CENPF, CENPH, CENPI, CENPK, CENPL, CENPM, CENPN, CENPO, CENPP, CENPQ, CENPS, CENPT, CENPU, CEP120, CEP350, CEPT1, CFAP251, CHPT1, CHRM1,
CKAP5, CLASP1, CLASP2, CLEC16A, CLIC2, CLIC4, CLIC5, CLIC6, CLIP1, CLOCK, COG1, COL5A2, CORO7, COX8A, CPNE3, CREBBP, CRELD2, CRIM1, CRIP1, CRYBA1, CTLA4, CUL1, CWC25, DACH2, DAZAP1,
DBR1, DCAF15, DCAF7, DCHS2, DDX6, DEGS1, DEGS2, DEK, DEPDC1, DGKK, DICER1, DIP2C, DNAJC6, DNM3, DPYSL2, DPYSL5, DSG4, DSN1, DYNC1H1, DYNC1I1, DYNC1I2, DYNC1LI1, DYNC1LI2, DYNLL1, DYNLL2,
E2F3, ECHDC3, EDARADD, EEF1E1, EFNB1, EGR1, EGR2, EHD3, EHF, EIF4ENIF1, EP300, EPB41L4B, EPB41L5, EPC1, EPC2, EPHB2, EPS8, EPS8L2, ERBIN, ERCC6L, ESPL1, EXO1, EXOC5, EZR, FAM222B,
FARP1, FARP2, FARSB, FAT1, FAT2, FAT3, FAU, FBXL20, FBXL4, FBXW7, FHOD1, FKBP2, FLT1, FLT4, FOS, FOSL1, FOXR2, FRMD1, FRMD4A, FRMD4B, FRMD6, FTH1, GAK, GALK2, GAS7,
GDPD3, GIGYF1, GIGYF2, GIT1, GOLGA6A, GPN1, GPR37L1, GPRC5C, GRAP2, GRB2, GRIK4, GSK3B, GTF3C2, HAS1, HASPIN, HBS1L, HCCS, HECW1, HECW2, HIPK2, HIRIP3, HMG20B, HOOK3, HRAS, HTR7,
IFNG, IGF2R, IGSF21, IKBKB, IKZF3, IL17A, IL1B, IL1R1, IL2, IL4, IL6ST, INCENP, INO80D, INO80E, IRAG1, IRF2BPL, IRS1, ISCA2, ISLR2, ITCH, ITGB3BP, JAZF1, JMJD1C, JUN, KCNN1,
KCNN2, KCNN3, KCTD10, KCTD13, KDM4C, KDR, KHDC1, KHNYN, KIF11, KIF18A, KIF1A, KIF1B, KIF2A, KIF2B, KIF2C, KIF5B, KMT2C, KNL1, KNTC1, KPNB1, KRAS, LATS1, LATS2, LGALS4, LIMD1,
LPP, LRIG3, LRRC1, LRRC7, LRRK1, LRRK2, LSM14A, LSM14B, MAD1L1, MAD2L1, MAGI1, MAGI2, MAGI3, MAGIX, MAP2K3, MAP2K4, MAP2K6, MAP3K1, MAP3K10, MAP3K11, MAP3K15, MAP3K19, MAP3K2, MAP3K3, MAP3K5,
MAP3K7, MAP3K8, MAP3K9, MAP4, MAP4K2, MAP4K4, MAP4K5, MAPK11, MAPK6, MAPK8, MAPK8IP1, MAPK8IP3, MAPRE1, MAPT, MARCHF11, MARCHF7, MARK1, MARK2, MARK3, MARK4, MAST2, MAST4, MASTL, MBD5, MBP,
MCL1, MED13, MEN1, MGA, MGAT5, MICU2, MIEF2, MINK1, MIS12, MKKS, MOB1A, MOB2, MRM1, MRPL19, MRPL57, MSH6, MSL2, MSN, MST1, MVP, MYC, MYO1G, MYO3A, MYO5A, MYO5B,
MYO9A, NAA15, NANOS1, NANOS2, NANOS3, NBEAL1, NCAM1, NCAM2, NDC80, NDE1, NDEL1, NEDD4, NEDD4L, NEK2, NF1, NF2, NFAT5, NFATC1, NFATC2, NFATC3, NFATC4, NFKBIA, NFKBIB, NGF, NIPBL,
NLN, NOTCH1, NPAS2, NRG1, NRP1, NSL1, NSMAF, NSRP1, NTF3, NTF4, NTN1, NUAK1, NUDC, NUDCD1, NUF2, NUFIP2, NUP107, NUP133, NUP153, NUP160, NUP37, NUP43, NUP85, PAAF1, PAFAH1B1,
PAGR1, PAIP2, PAIP2B, PAK5, PALS1, PARD3, PARD3B, PASK, PATJ, PBRM1, PCMTD1, PCYT2, PDS5A, PDS5B, PHF12, PHF20L1, PHF21A, PHIP, PIK3C2A, PIK3C2B, PIK3CG, PIMREG, PIP4K2B, PKN2, PLAA,
PLCD1, PLEKHA5, PLEKHA7, PLK1, POLA1, PPM1L, PPP1CC, PPP1R12A, PPP1R3C, PPP1R7, PPP2CA, PPP2CB, PPP2R1A, PPP2R1B, PPP2R5A, PPP2R5B, PPP2R5C, PPP2R5D, PPP2R5E, PPP3CA, PPP3R1, PPP4C, PPP6R3, PRICKLE2, PRKAR2B,
PRRT2, PRTG, PTEN, PTPN11, PTPN14, PTTG1, PYGM, PYGO1, RAB4B, RAC1, RAC2, RAD17, RAD21, RANBP2, RANGAP1, RASA2, RASSF2, RASSF5, RB1CC1, RBM25, RC3H1, RC3H2, RCC2, RCL1, RDX,
REL, RELA, RGPD1, RGPD2, RGPD3, RGPD4, RGPD5, RGPD6, RGPD8, RHOA, RIDA, RIF1, RLIM, RO60, ROCK1, ROCK2, ROM1, RPS13, RPS27, RPS6KA1, RPS6KA3, RPS6KA4, RRAS2, RSF1, RUFY1,
RYBP, RYK, S100A8, SAMD4A, SAV1, SBF1, SBF2, SBNO1, SCAMP1, SCGB1A1, SCHIP1, SCN10A, SCRIB, SEC13, SELE, SEMA3A, SEPTIN2, SETD5, SEZ6, SEZ6L2, SF1, SF3A1, SFMBT1, SFMBT2, SGO1,
SGO2, SH2B3, SH3PXD2A, SH3RF1, SIK1, SIK2, SIK3, SIRPA, SIRPB2, SIRPG, SKA1, SKA2, SKAP1, SLC25A21, SLC33A1, SLC37A4, SLC3A2, SLFN13, SLK, SMC1A, SMC3, SMG1, SMURF1, SMURF2, SNIP1,
SOS1, SOX10, SOX2, SPAG9, SPC24, SPC25, SPDL1, SPOCK1, SPRED1, SRBD1, SRGAP1, SRGAP2, SRGAP3, SSH1, SSH2, STAG1, STAG2, STK10, STK11, STK25, STK26, STK3, STK39, STK4, STMN1,
STMN4, STRADA, STRN, STRN3, STRN4, SUFU, SUZ12, TAB1, TAB2, TAB3, TADA2A, TAMALIN, TAOK2, TAOK3, TCEAL1, TCF20, TEAD1, TEAD4, TESK1, TGM6, THG1L, TIMELESS, TIMM23, TIMM23B, TIPIN,
TLCD3B, TLK2, TLR9, TMCC2, TMEM120B, TMEM168, TMEM63B, TMEM81, TMEM87B, TNF, TNFRSF1A, TNIK, TNKS, TNKS2, TNRC6B, TNRC6C, TOP2B, TOPBP1, TP53, TPPP3, TRAF6, TRIM33, TRIP10, TRIP11, TRIP12,
TTC14, TWF1, TWF2, TXNDC9, UBE2D3, UBE2N, UBE2V1, UBE3A, UBE3B, UBE3C, UBN1, UBN2, UBR1, UBR5, UBXN7, UGP2, UNC79, URGCP, USP21, USP32, USP34, USP6, UTP14C, UTP6, VEGFA,
VGLL1, VGLL4, WAC, WAPL, WBP2, WDR64, WTIP, WWC1, WWC2, WWC3, WWP1, WWP2, WWTR1, XPO1, YAP1, YWHAE, ZBTB1, ZBTB47, ZDHHC7, ZMYM4, ZNF148, ZNF217, ZNF280D, ZNF292, ZNF519,
ZNF609, ZNF652, ZRANB3, ZW10, ZWILCH, ZWINT, ZYX

Kinase: TAOK1 (TAO kinase 1)
